Organism: Homo sapiens
Source: Harmonizome
Sets of proteins participating in pathways from HumanCyc

BPGM, MINPP1 (Rapoport-Luebering glycolytic shunt)
GK, GK2, GK5, GPD2 (glycerol degradation; The chemical reactions and pathways resulting in the breakdown of glycerol, 1,2,3-propanetriol, a sweet, hygroscopic, viscous liquid, widely distributed in nature as a constituent of many lipids. (Gene Ontology, GO_0019563))
DPH5, DPH6 (diphthamide biosynthesis)
CMTR1, CMTR2, RNGTT, RNMT (mRNA capping)
CANT1, CTPS1, CTPS2, ENTPD1 (UTP and CTP dephosphorylation II)
GDA, NT5C2, PNP, XDH (guanosine nucleotides degradation)
AOC3, PAOX, SAT1, SAT2, SMOX (spermine and spermidine degradation I)
MCEE, MMUT, PCCA, PCCB (propionyl-CoA degradation; The chemical reactions and pathways resulting in the breakdown of propionyl-CoA. (Gene Ontology, GO_1902859))
AADAT, AASS, ALDH7A1, DHTKD1 (lysine degradation I (saccharopine pathway))
LDHD (methylglyoxal degradation VI)
AMT, DLD, GLDC (glycine cleavage)
MAOA (melatonin degradation II)
AOC1, HNMT (histamine degradation; The chemical reactions and pathways resulting in the breakdown of histamine, a physiologically active amine, found in plant and animal tissue and released from mast cells as part of an allergic reaction in humans. (Gene Ontology, GO_0001695))
CDO1, GOT1 (L-cysteine degradation I)
ACSS1, ACSS2, ACSS3, ADH1B, ALDH2, ALDH3A2 (ethanol degradation II)
CAT, SOD1, SOD2, SOD3 (superoxide radicals degradation)
ACAT1, ACAT2, ECHS1, GCDH (glutaryl-CoA degradation)
GALM, GCK, TREH (trehalose degradation; The chemical reactions and pathways resulting in the breakdown of trehalose, a disaccharide isomeric with sucrose and obtained from certain lichens and fungi. (Gene Ontology, GO_0005993))
ABAT, ALDH5A1 (4-aminobutyrate degradation)
ACAT1, BDH1, BDH2, OXCT1 (ketolysis)
HEXA, HEXB, HYAL1, IDS, IDUA, SPAM1 (dermatan sulfate degradation (metazoa))
AMDHD2, GNPDA1, GNPDA2, NAGK (N-acetylglucosamine degradation II)
AMDHD1, FTCD, HAL, MTHFD1, UROC1 (histidine degradation; The chemical reactions and pathways resulting in the breakdown of histidine, 2-amino-3-(1H-imidazol-4-yl)propanoic acid. (Gene Ontology, GO_0006548))
ALDH3A2, PECR (phytol degradation)
BLVRA, BLVRB, HMOX1, HMOX2 (heme degradation; The chemical reactions and pathways resulting in the breakdown of heme, any compound of iron complexed in a porphyrin (tetrapyrrole) ring. (Gene Ontology, GO_0042167))
CTPS1, CTPS2, NTPCR (UTP and CTP dephosphorylation I)
ACSS1, ACSS2, ACSS3, ALDH2, ALDH3A2, CAT (ethanol degradation IV)
SORD (sorbitol degradation I)
GSTA1, GSTA3, GSTA4, GSTA5, GSTP1 (4-hydroxy-2-nonenal detoxification)
ADA, PNP (purine deoxyribonucleosides degradation)

Collection: HumanCyc Pathways
